Set: ZNF217
Species: Homo sapiens
Database: Harmonizome dataset ENCODE Transcription Factor Targets
Description: zinc finger protein 217.  (NCBI Entrez Gene Database, 7764)
Link: http://www.ncbi.nlm.nih.gov/gene/7764
Set type: transcription factor
Association: target gene-transcription factor associations by binding of transcription factor near transcription start site of gene
Measurement: transcription factor DNA-binding by ChIP-seq

Genes (1430):
A2ML1, AAAS, ABCA1, ABCA12, ABCA15P, ABCB8, ABCC11, ABCD3, ABCG2, ACP2, ACP3, ACP6, ACTRT3, ADARB1, ADGRE5, ADGRF4, ADGRG1, ADGRG6, ADGRV1, ADIPOQ, ADIRF, AFAP1, AFF1, AGAP2, AGBL5,
AGR2, AGR3, AGXT, AHCY, AHDC1, AHNAK, AHNAK2, AHRR, AHSA2P, AIF1L, AIFM1, AIMP1, AJUBA, AKAP1, ALCAM, ALDH3B2, ALG10, ALOXE3, AMOTL2, ANAPC13, ANAPC5, ANG, ANKMY2, ANKRD1, ANKRD18A,
ANKRD19P, ANKRD2, ANKRD22, ANKRD36BP2, ANKRD39, ANLN, ANO6, ANP32A, ANXA2, ANXA3, ANXA6, ANXA9, AP1G2, AP3S2, AP4B1, AP4E1, AP5M1, APAF1, APOL4, APPBP2, ARHGAP10, ARHGAP12, ARHGAP17, ARHGAP32, ARHGEF6,
ARID2, ARL14, ARL4A, ARL5B, ARL6IP6, ARNT, ARPC5, ARRDC3, ASIC3, ATAD2, ATF1, ATF2, ATF6, ATG14, ATG9B, ATIC, ATOX1, ATP2C2, ATP5MC2, ATP6V0A1, ATP6V1G1, ATR, ATRAID, ATXN1, AZI2,
B3GNT1, B3GNT3, B3GNT6, B4GALT3, BASP1, BASP1-AS1, BATF, BBS12, BCAM, BCL7C, BCL9, BCL9L, BFSP1, BHLHE40, BICDL1, BLNK, BMP5, BMS1, BNC1, BOD1, BPNT1, BRD3, BRINP3, BRIP1, BTG1,
BTG2, BZW2, C10orf67, C12orf57, C16orf95, C1QTNF6, C2CD5, C4orf36, C5orf24, C5orf34, C6orf141, C9orf43, CA12, CA14, CADPS, CALCR, CALHM2, CALHM3, CALM2, CAMK2G, CAPN8, CASD1, CASKIN2, CAST, CATSPER3,
CATSPERB, CBLB, CBLC, CBLL1, CBR3, CBX3, CCDC107, CCDC120, CCDC148, CCDC159, CCDC88A, CCDC88C, CCN2, CCN5, CCND1, CCNL1, CCNP, CCT4, CD209, CD274, CD55, CD58, CD63, CD8A, CDC37L1,
CDC40, CDC42SE1, CDCA7L, CDH26, CDH3, CDHR1, CDK12, CDK19, CDS1, CEACAM19, CEBPB, CELA2A, CELF3, CELF4, CENPF, CENPU, CEP120, CEP15, CEP63, CEP95, CETN4P, CFAP276, CFAP418, CFAP45, CFAP74,
CGN, CHAC2, CHPT1, CIB1, CIB3, CIP2A, CIPC, CITED2, CLASP1, CLCF1, CLCN4, CLDN24, CLDN4, CLDN9, CLEC2A, CLIC3, CLIC4, CLIP1, CLN3, CLSTN1, CLTA, CLTB, CMPK2, CMSS1, CMTR2,
CMYA5, CNIH1, CNIH3, CNOT2, CNOT8, CNPY1, COL18A1, COLEC12, COMMD2, COMMD7, COPS4, COPS5, COQ7, COQ8B, CORO2B, COX16, COX7C, CPAP, CPOX, CPPED1, CRCP, CRIP2, CRKL, CRNDE, CRPPA,
CRYBG2, CSPP1, CST6, CSTPP1, CT62, CTDSP1, CTF1, CTNNAL1, CTNND2, CTNS, CUEDC1, CXCL9, CYB5B, CYFIP2, CYP1B1, CYP3A43, CYP4F3, CYP51A1, CYSRT1, DAP, DCAF4, DCAF7, DCLK2, DCLRE1B, DCPH1,
DCUN1D3, DCUN1D5, DDI2, DDX39B, DDX5, DECR1, DENND1B, DENND2C, DENND5B, DEPDC1B, DHCR24, DHFR2, DIS3, DKFZP434J0226, DKK1, DLG2, DMPK, DMRT2, DNAAF5, DNAH3, DNAJB9, DNAJC5B, DNAL1, DNMBP, DOK7,
DOP1B, DPP9, DPPA2, DPY19L2P1, DSCAM-AS1, DST, DSTN, DTNA, DTNB, DTWD1, DUSP16, DUSP19, DYSF, DZIP3, EBAG9, ECH1, EEIG2, EFR3B, EHD1, EHD4, EID2, EID2B, EIF2AK3, EIF2B5, EIF3E,
EIF5A2, ELAPOR1, ELF1, ELF5, ELOVL5, EMP2, ENY2, EPB42, EPCAM, EPCIP-AS1, EPN3, EPPK1, EPS8, ERAP2, ERBB3, ERC1, ERLN, ESAM, ESR1, ESRG, ESRP1, ESRP2, ESYT3, ETFA, ETNPPL,
EVI2A, EXOC5, F7, FABP5, FAF1, FAIM, FAM114A2, FAM131A, FAM168A, FAM201A, FAM216A, FAM227B, FANCG, FANCL, FANCM, FAT2, FBP1, FBXL16, FBXL18, FBXO16, FBXO27, FEM1B, FER1L4, FERMT2, FEZF1,
FFAR2, FHIP2A, FILIP1L, FKBP2, FKBP3, FKBP4, FKBP7, FLJ42351, FLJ42393, FMC1, FMN1, FMO9P, FNDC3A, FNTB, FOS, FOSL2, FOXA1, FOXJ3, FOXK1, FOXS1, FRA10AC1, FRAS1, FREM2, FRS2, FRY,
FRYL, FSD1L, FXYD7, GABPB1, GABPB1-IT1, GADD45A, GADD45G, GALNT12, GAPDHS, GAR1, GASK1B, GBA1, GBE1, GDPD3, GDPGP1, GFER, GFM2, GIN1, GINS2, GJA3, GLG1, GLIPR1L1, GMFB, GNG10, GNG5,
GOLIM4, GOLM2, GOLPH3L, GOLT1A, GOLT1B, GPATCH4, GPN3, GPNMB, GPR107, GPR37, GPRC5A, GPX8, GRB10, GREB1, GRHL1, GRHL2, GSE1, GSN, GSPT1, GSTA4, GSTCD, GSTP1, GTF2A1, GTF3A, GTF3C5,
GTPBP8, GTSF1L, GUCA2A, H2AC11, H2AC20, H2AC21, H2AC6, H2AC7, H2BC11, H2BC21, H2BC4, H2BC7, H3C12, H3C4, H4C3, H4C8, HABP2, HACD1, HAS2, HCAR2, HDAC7, HEATR6, HES1, HGD, HIGD2A,
HIP1R, HIVEP2, HLTF, HMGA1P7, HMGA2, HMGN4, HNRNPA1L2, HNRNPA2B1, HNRNPD, HNRNPH1, HOMEZ, HOXB4, HOXC10, HOXD12, HSD17B11, HSDL2, HSPA13, HSPB1, HSPH1, HUS1, HYCC2, HYPK, ID1, IDH1, IER5L,
IFRD1, IFT46, IFT56, IFT80, IFTAP, IGFL4, IGSF3, IGSF9, IKBIP, IKBKE, IKBKG, IKZF2, IL1RN, IL22RA2, IL24, IL27, IL38, IL4R, ILF2, IMMT, IMP3, IMPA1, INF2, INHA, INO80B,
INO80B-WBP1, INO80C, INTS12, INTS14, INTS2, IQCK, IREB2, IRGQ, ISCA2, ISG20, ISL2, IST1, ITGA2, ITGAV, ITGB2, ITGB8, ITPKC, ITSN2, IVNS1ABP, IWS1, JKAMP, JPX, KAAG1, KAT2B, KBTBD2,
KCNE3, KCNG3, KCNJ13, KCNK1, KCNK15, KCNK6, KCNMB1, KCNS3, KCNV1, KDELR2, KDM3A, KDM4B, KDM7A, KEAP1, KHDC4, KIAA0319, KIAA0513, KIAA0586, KLC1, KLF6, KLHDC9, KLHL28, KLHL41, KLHL9, KLK6,
KLKB1, KMO, KMT2E, KNL1, KNOP1, KRR1, KRT18, KRT19, KRT24, KRT5, KRT7, KRT8, KRT80, KRTAP3-1, KRTAP5-10, KYAT1, L3HYPDH, LAMC1, LAMP2, LARP4, LATS1, LDAF1, LDLRAD1, LEO1, LGALS8,
LGALS8-AS1, LINC00052, LINC00111, LINC00112, LINC00273, LINC00309, LINC00313, LINC00324, LINC00469, LINC00479, LINC00862, LINC01555, LINC01588, LINC02908, LIX1L, LMNB1, LNP1, LNPEP, LOC100128361, LOC100129917, LOC100130264, LOC100130880, LOC100131496, LOC100132111, LOC100132781,
LOC100134368, LOC100287036, LOC100287944, LOC100288748, LOC100289361, LOC100379224, LOC100505795, LOC100506469, LOC100506497, LOC100506746, LOC100506844, LOC148709, LOC285629, LOC339807, LOC374443, LOC643770, LOC647323, LOC648987, LOC90246, LONRF2, LPCAT3, LRATD1, LRATD2, LRBA, LRRC8A,
LRTOMT, LSG1, LSM14A, LSMEM1, LSR, LTA4H, LUC7L2, LURAP1L, LY6D, LYPD1, LYRM1, LYRM7, LZIC, MACC1, MACROD1, MAGED2, MAL2, MALAT1, MALL, MAPK10, MARCHF10, MARCHF4, MARCHF7, MAT1A, MAX,
MAZ, MB, MB21D2, MBNL3, MC1R, MCAT, MCCC1, MCEE, MCM3, ME1, MECOM, MED13, MED23, MED25, MED28, MEIS1, MEPCE, MESP1, MESP2, MEST, METTL17, METTL2A, MFAP3, MFGE8, MGAT2,
MGP, MGST2, MICOS10, MICOS10-NBL1, MID1IP1, MIDEAS, MINDY1, MINDY3, MIOS, MIPEP, MIR141, MIR155, MIR181A2HG, MIR200C, MIR211, MIR23A, MIR23AHG, MIR24-2, MIR27A, MIR3134, MIR3150A, MIR3150B, MIR326, MIR3622A, MIR3622B,
MIR3654, MIR365A, MIR374A, MIR3935, MIR3936HG, MIR4252, MIR4257, MIR4328, MIR4423, MIR4429, MIR4472-2, MIR4492, MIR4505, MIR4513, MIR4521, MIR4648, MIR4675, MIR4692, MIR4698, MIR4708, MIR4729, MIR4738, MIR4754, MIR4761, MIR545,
MIR548AC, MIR548AD, MIR548H2, MIR548H4, MIR550A1, MIR550B1, MIR563, MIR623, MIR635, MIR759, MIR762, MIR770, MIR92B, MIR933, MIR937, MIR99B, MLF2, MLLT11, MLPH, MMP16, MNAT1, MON2, MPHOSPH10, MPV17, MRPL3,
MRPL46, MRPL48, MRPS11, MRPS14, MRPS23, MRPS31, MS4A7, MSH6, MST1P2, MSX2, MT2A, MTA3, MTAP, MTMR1, MUC1, MUC15, MUC20, MYADM, MYC, MYL12B, MYL6, MYLIP, MYNN, MYO6, MYOM1,
N4BP2L2, N4BP3, NAALADL2, NABP1, NACA4P, NADK2, NAPEPLD, NAT8B, NBEA, NBN, NBPF1, NBPF15, NCOA3, NCOA7, NDUFA9, NDUFB3, NDUFB9, NDUFS4, NDUFS7, NEAT1, NEBL, NECTIN4, NEK6, NEO1, NEU1,
NFATC4, NFE2L2, NFIB, NFKB1, NHSL1, NIM1K, NIPAL1, NIPAL2, NIPBL, NIPSNAP1, NKAPP1, NMBR, NMNAT1, NOCT, NOP14-AS1, NOP16, NOTCH2NLA, NPC2, NPR3, NR1D1, NR1D2, NR1H3, NR2F2, NR4A3, NRAS,
NRK, NSA2, NSUN3, NT5DC3, NTAN1, NUCB2, NUDCD1, NUMA1, NUP155, NUP35, NXNL2, NXT2, OBSL1, OLMALINC, OPA1, OR4K5, OR7E91P, ORAI3, ORC5, OSBPL10, OSGIN1, OSGIN2, OVOL2, OXSR1, P2RX7,
PA2G4, PA2G4P4, PABPC4L, PADI3, PAEP, PAGR1, PAICS, PANK1, PARD3B, PARD6B, PARP1, PARP2, PARP4, PART1, PATJ, PAXBP1, PC, PCBP2, PCDHA6, PCF11, PCNX4, PCOTH, PDCD2, PDE3B, PDE4D,
PDSS1, PDZD8, PDZK1, PER2, PERP, PEX13, PFKM, PGAP1, PGAP6, PGR, PHF13, PHF2, PHF21A, PHIP, PIBF1, PIGB, PIGP, PIK3C2G, PIKFYVE, PIM2, PIP4P2, PIP5K1A, PIP5KL1, PIWIL3, PKP1,
PKP2, PKP4, PLA2G2F, PLA2G4B, PLBD2, PLCB4, PLD1, PLEKHA3, PLEKHA7, PLEKHA8P1, PLEKHF2, PLEKHG2, PLK1, PLPP2, PLRG1, PLS1, PLXDC1, PLXNB2, PNPT1, POF1B, POGLUT3, POLDIP3, POLE3, POLG, POLG2,
POLR2K, POLR3B, POLR3C, POLR3E, POM121C, POP4, POT1, PPARD, PPAT, PPM1D, PPM1H, PPM1J, PPP1R13B, PPP1R3F, PPP6R1, PPP6R3, PRC1, PRELID1, PRKAB2, PRKAG2, PRKAR1B, PRLR, PRMT5, PRPF18, PRPF40A,
PRPS1, PRR15L, PRRC1, PRSS21, PRSS22, PRSS27, PRSS41, PRUNE1, PRXL2A, PSMA1, PSMB1, PSMD5, PSMD7, PSMG3, PTGER4, PTGR1, PTH1R, PTK6, PTMA, PTPN21, PTPN4, PTPRE, PTPRH, PTPRQ, PUM2,
PUS10, PYM1, PYROXD2, RAB11A, RAB17, RAB24, RAB26, RABAC1, RAD23B, RAD52, RAET1L, RAF1, RALA, RAP1GDS1, RARG, RASA4CP, RASAL1, RASEF, RASSF3, RBBP5, RBBP8NL, RBL2, RBM25, RBM3, RBM39,
RBM45, RBM47, RC3H2, RCAN3, RCAN3AS, RCC2, RDH13, RDH16, RDH5, RDX, RECQL, RERG, RETREG1, RFESD, RHBDD2, RHBG, RHCG, RHOBTB3, RHOD, RHOQ, RIC8B, RIN1, RIOX2, RIPK2, RMND1,
RMRP, RNASE4, RNF115, RNF145, RNF19A, RNF216, RNF223, RNF224, RNF43, RNFT2, RNU11, RNU12, RNU4ATAC, RNU6ATAC, ROCK2, ROPN1B, RPL21, RPL21P28, RPL24, RPL32, RPL34, RPL36AL, RPL37, RPPH1, RPRD2,
RPS29, RPS5, RRAS, RSBN1, RTBDN, RTN4, S100A10, S100A11, S100A2, S100A8, SACK1A, SAE1, SALL4, SCAF1, SCARNA20, SCARNA6, SCFD1, SCIN, SCMH1, SDAD1, SDR9C7, SEC22B, SELENOP, SELENOT, SEM1,
SEMA3B, SEMA3C, SEMA4B, SEMA6A, SENP1, SEPTIN12, SERINC4, SERINC5, SERPINA1, SERPINA3, SF3B4, SGK3, SGMS2, SH2D4B, SH3GLB2, SH3RF2, SH3TC2, SHC3, SHF, SHISA9, SHPK, SHTN1, SIGLEC5, SIKE1, SIX2,
SIX5, SLC11A2, SLC13A2, SLC20A1, SLC22A5, SLC25A24, SLC25A36, SLC25A45, SLC26A5, SLC27A4, SLC30A6, SLC35D1, SLC37A3, SLC39A8, SLC44A1, SLC45A4, SLC4A10, SLC51B, SLC5A11, SLC7A5, SLC7A5P2, SLC7A6, SLC9A1, SLEAR, SLITRK6,
SMARCA5, SMC4, SMG8, SMIM5, SMURF2, SNAI2, SNAPC1, SNAR-E, SNHG6, SNORA11B, SNORA17A, SNORA17B, SNORA7A, SNORD114-1, SNORD114-2, SNORD114-3, SNORD45B, SNORD63, SNRPF, SNX13, SOCS4, SPATA2, SPDL1, SPIN1, SPNS1,
SPPL2A, SPRED1, SPRED2, SPRING1, SPTBN2, SPTSSB, SRI, SRSF1, SRSF7, SSBP1, SSBP2, SSR3, SSR4P1, ST8SIA1, ST8SIA4, STARD10, STARD4, STAT6, STC1, STC2, STEAP4, STMP1, STS, STX16, STX16-NPEPL1,
STX19, STX6, STXBP1, SULF2, SULT2B1, SYBU, SYF2, SYNPO2, SYT11, SYT12, SYT8, SYTL5, TACR1, TACSTD2, TAF1B, TAFA2, TAGLN2, TANK, TARS2, TAS2R40, TASP1, TATDN1, TAX1BP1, TBC1D12, TBC1D19,
TBC1D2, TBC1D3P1-DHX40P1, TBC1D9, TBCK, TBL1X, TBP, TBX2, TBX3, TBX6, TCAF1, TCP11L1, TDRD9, TEAD4, TENT5C, TES, TESMIN, TEX44, TFAP2C, TFF1, TFPI2, TGFB2, TGFBI, TGM1, THAP5, THBS1,
THSD1P1, TIA1, TIFA, TIGD2, TIMM9, TIPARP, TIPARP-AS1, TJP1, TJP2, TM4SF4, TMBIM4, TMEM105, TMEM126B, TMEM140, TMEM168, TMEM177, TMEM18, TMEM184A, TMEM205, TMEM212, TMEM229A, TMEM245, TMEM259, TMEM267, TMEM40,
TMPRSS11F, TMPRSS13, TMPRSS4, TMSB4X, TMTC2, TNFSF15, TNK2, TNPO3, TNRC6A, TNS1, TOGARAM1, TOMM70, TOR1AIP2, TP53TG5, TPD52L1, TPI1P2, TPM3, TPRKB, TRA2B, TRAPPC6B, TRIB1, TRIL, TRIM34, TRIM37, TRIM44,
TRIM56, TRIM59, TRIQK, TRPC1, TRPS1, TSHB, TSLIG3B, TSN, TSPAN5, TTBK2, TTC14, TTC3, TTC32, TTC7A, TTF2, TTK, TUBA1A, TUFT1, TUT1, TUT7, U2SURP, UBAC2, UBAC2-AS1, UBALD1, UBC,
UBE2T, UBQLN1, UBXN7, UEVLD, UFL1, UFSP1, UGP2, UGT1A6, UGT2B15, UIMC1, UNC13D, UNK, UPK1A, UPK2, UPK3B, UQCC6, URB1, URB1-DT, USP15, USP25, USP30, USP32, USP53, USP6NL, USP8,
USPL1, UTP3, VAMP5, VCPKMT, VEGFC, VIPR1, VKORC1, VPS13B, VPS26C, VPS35L, VPS45, VPS72, VSIG10, VTRNA1-1, VTRNA1-2, VTRNA1-3, VWC2L, WASF1, WBP4, WDFY2, WDHD1, WDR31, WDR35, WDR36, WDR70,
WDR74, WFDC13, WSB2, WWP1, XG, XGY2, YEATS4, YPEL2, YWHAZ, ZBED8, ZBTB7B, ZC3H15, ZC3H6, ZC3HC1, ZCWPW1, ZDHHC17, ZEB1, ZEB1-AS1, ZFAND4, ZFPM1, ZFYVE26, ZG16, ZG16B, ZHX1, ZHX2,
ZKSCAN5, ZKSCAN8, ZMYND11, ZNF148, ZNF184, ZNF212, ZNF225, ZNF227, ZNF230, ZNF335, ZNF346, ZNF410, ZNF430, ZNF433, ZNF444, ZNF507, ZNF518A, ZNF546, ZNF562, ZNF569, ZNF570, ZNF576, ZNF669, ZNF750, ZNF76,
ZNF853, ZNF860, ZNRF1, ZSCAN31, ZSCAN9
